intestinal absorption
Homo sapiens, Harmonizome dataset GO Biological Process Annotations 2025

Any process in which nutrients are taken up from the contents of the intestine. (Gene Ontology, GO_0050892)

Link: http://amigo.geneontology.org/amigo/term/GO:0050892
Set type: biological process
Association: gene-biological process associations from curated gene annotations
Measurement: association by literature curation

Genes (13):
- ADRA2A (adrenoceptor alpha 2A)
- CD36 (CD36 molecule (CD36 blood group))
- F11R (F11 receptor)
- FABP2 (fatty acid binding protein 2)
- HEPH (hephaestin)
- KCNQ1 (potassium voltage-gated channel subfamily Q member 1)
- LEP (leptin)
- SLC26A6 (solute carrier family 26 member 6)
- SLC2A5 (solute carrier family 2 member 5)
- SLC46A1 (solute carrier family 46 member 1)
- SLC5A1 (solute carrier family 5 member 1)
- TJP2 (tight junction protein 2)
- UGCG (UDP-glucose ceramide glucosyltransferase)
